Organism: Homo sapiens
Source: MSigDB 2026.2.Hs, GO molecular function

Members (64):
- ABI1 (abl interactor 1)
- ABI2 (abl interactor 2)
- ACP1 (acid phosphatase 1)
- ADAM12 (ADAM metallopeptidase domain 12)
- ADAM15 (ADAM metallopeptidase domain 15)
- ADAM9 (ADAM metallopeptidase domain 9)
- AFAP1L2 (actin filament associated protein 1 like 2)
- AKAP5 (A-kinase anchoring protein 5)
- ARHGAP27 (Rho GTPase activating protein 27)
- ARHGAP31 (Rho GTPase activating protein 31)
- CABYR (calcium binding tyrosine phosphorylation regulated)
- CBL (Cbl proto-oncogene)
- CBLC (Cbl proto-oncogene C)
- CD2AP (CD2 associated protein)
- CD3E (CD3 epsilon subunit of T-cell receptor complex)
- CNTNAP1 (contactin associated protein 1)
- CRB3 (crumbs cell polarity complex component 3)
- CRK (CRK proto-oncogene, adaptor protein)
- CTTNBP2 (cortactin binding protein 2)
- CYBA (cytochrome b-245 alpha chain)
- DAB2IP (DAB2 interacting protein)
- DNM2 (dynamin 2)
- DPYSL3 (dihydropyrimidinase like 3)
- DRD4 (dopamine receptor D4)
- EFS (embryonal Fyn-associated substrate)
- ELMO1 (engulfment and cell motility 1)
- ERRFI1 (ERBB receptor feedback inhibitor 1)
- ESPN (espin)
- EVL (Enah/Vasp-like)
- FMN1 (formin 1)
- GPX1 (glutathione peroxidase 1)
- GRB2 (growth factor receptor bound protein 2)
- HCLS1 (hematopoietic cell-specific Lyn substrate 1)
- HIP1R (huntingtin interacting protein 1 related)
- KHDRBS1 (KH RNA binding domain containing, signal transduction associated 1)
- KHDRBS2 (KH RNA binding domain containing, signal transduction associated 2)
- LANCL1 (LanC like glutathione S-transferase 1)
- MAPK15 (mitogen-activated protein kinase 15)
- MAPT (microtubule associated protein tau)
- MICAL1 (microtubule associated monooxygenase, calponin and LIM domain containing 1)
- MYPN (myopalladin)
- NCF1 (neutrophil cytosolic factor 1)
- NOXA1 (NADPH oxidase activator 1)
- OSTF1 (osteoclast stimulating factor 1)
- PLSCR1 (phospholipid scramblase 1)
- PRKN (parkin RBR E3 ubiquitin protein ligase)
- PTPN12 (protein tyrosine phosphatase non-receptor type 12)
- PTPN22 (protein tyrosine phosphatase non-receptor type 22)
- PTPN6 (protein tyrosine phosphatase non-receptor type 6)
- RAD9A (RAD9 checkpoint clamp component A)
- REPS1 (RALBP1 associated Eps domain containing 1)
- RUFY1 (RUN and FYVE domain containing 1)
- RUFY2 (RUN and FYVE domain containing 2)
- SGIP1 (SH3GL interacting endocytic adaptor 1)
- SHANK1 (SH3 and multiple ankyrin repeat domains 1)
- SHANK3 (SH3 and multiple ankyrin repeat domains 3)
- SKAP1 (src kinase associated phosphoprotein 1)
- SOCS7 (suppressor of cytokine signaling 7)
- SOS1 (SOS Ras/Rac guanine nucleotide exchange factor 1)
- UVRAG (UV radiation resistance associated)
- VASP (vasodilator stimulated phosphoprotein)
- WAS (WASP actin nucleation promoting factor)
- WASF2 (WASP family member 2)
- WIPF1 (WAS/WASL interacting protein family member 1)

Gene list: GOMF_SH3_DOMAIN_BINDING
SH3 domain binding
Exact source: GO:0017124
